# positive regulation of T cell tolerance induction

Organism: Candida tropicalis MYA-3404
Source: Gene Ontology annotations
Aspect: biological process
Evidence codes: IEA electronic annotation

Any process that activates or increases the frequency, rate, or extent of T cell tolerance induction.

Genes annotated directly (1):
- RIM101 (alkaline-responsive transcriptional regulator): acts upstream of or within, IEA

Identifier: GO:0002666
Synonyms: positive regulation of T lymphocyte tolerance induction; positive regulation of T-cell tolerance induction; positive regulation of T-lymphocyte tolerance induction; up regulation of T cell tolerance induction; up-regulation of T cell tolerance induction; upregulation of T cell tolerance induction
Parent terms: is a positive regulation of tolerance induction; is a regulation of T cell tolerance induction
Regulates: positively regulates T cell tolerance induction
